Organism: Homo sapiens
Source: miEAA, HMDD precursor

microRNAs (5):
- hsa-mir-4507
- hsa-mir-4656
- hsa-mir-619
- hsa-mir-6782
- hsa-mir-7847

microRNA set: Prader-Willi Syndrome
